Organism: Mus musculus
Source: RegNetwork

Targets (2):
- Ssbp3 (single-stranded DNA binding protein 3)
- Ewsr1 (Ewing sarcoma breakpoint region 1)

Regulator: Zswim4 (zinc finger SWIM-type containing 4)
